diphosphomevalonate decarboxylase activity (GO:0004163)
Homo sapiens, miEAA, GO Annotations indirect mature

microRNAs (2):
- hsa-miR-124-3p
- hsa-miR-26b-5p
